Organism: Pseudomonas aeruginosa PAO1
Source: iModulonDB, dataset precise411
Method: independent component analysis of an RNA expression compendium
Expression variance explained: 1.56%

Member genes:
- PA0149: ECF subfamily sigma-70 factor [Transcription]
- fiuA (PA0470): ferrichrome receptor FiuA [Inorganic ion transport and metabolism]
- hemO (PA0672): heme oxygenase [Inorganic ion transport and metabolism]
- toxR (PA0707): transcriptional regulator ToxR
- aroP2 (PA0866): aromatic amino acid transporter AroP [Amino acid transport and metabolism]
- PA0918: cytochrome b561 [Energy production and conversion]
- pirA (PA0931): outer membrane receptor FepA [Inorganic ion transport and metabolism]
- PA1134: hypothetical protein [Function unknown]
- dctA (PA1183): C4-dicarboxylate transport protein [Energy production and conversion]
- PA1300: ECF subfamily sigma-70 factor [Transcription]
- PA1301: transmembrane sensor [Inorganic ion transport and metabolism]
- PA1302: heme utilization protein [Inorganic ion transport and metabolism]
- pscB (PA1715): type III export apparatus protein [Post-translational modification, protein turnover,and chaperones]
- PA1909: hypothetical protein [Function unknown]
- femA (PA1910): ferric-mycobactin receptor FemA [Inorganic ion transport and metabolism]
- femR (PA1911): sigma factor regulator FemR [Inorganic ion transport and metabolism]
- femI (PA1912): ECF sigma factor FemI [Transcription]
- PA2027: hypothetical protein
- PA2033: hypothetical protein [Inorganic ion transport and metabolism]
- PA2034: hypothetical protein [Secondary metabolites biosynthesis, transport, and catabolism]
- pvdT (PA2390): pyoverdine biosynthesis protein PvdT [Defense mechanisms]
- opmQ (PA2391): hypothetical protein [Cell wall/membrane/envelope biogenesis]
- pvdE (PA2397): pyoverdine biosynthesis protein PvdE [Inorganic ion transport and metabolism]
- PA2412: hypothetical protein [Function unknown]
- foxA (PA2466): ferrioxamine receptor FoxA [Inorganic ion transport and metabolism]
- PA2531: aminotransferase [Amino acid transport and metabolism]
- PA3404: hypothetical protein [Cell wall/membrane/envelope biogenesis]
- hasE (PA3405): metalloprotease secretion protein [Cell wall/membrane/envelope biogenesis]
- hasD (PA3406): transporter HasD [Defense mechanisms]
- hasAp (PA3407): heme acquisition protein HasA [Function unknown]
- hasR (PA3408): heme uptake outer membrane receptor HasR [Inorganic ion transport and metabolism]
- PA3409: transmembrane sensor [Inorganic ion transport and metabolism]
- PA3410: ECF subfamily sigma-70 factor [Transcription]
- PA3602: hypothetical protein [Amino acid transport and metabolism]
- PA3899: RNA polymerase sigma factor [Transcription]
- PA3900: transmembrane sensor [Inorganic ion transport and metabolism]
- PA4141: hypothetical protein
- PA4142: secretion protein [Cell wall/membrane/envelope biogenesis]
- PA4144: hypothetical protein [Cell wall/membrane/envelope biogenesis]
- PA4155: hypothetical protein [Energy production and conversion]
- PA4156: TonB-dependent receptor [Inorganic ion transport and metabolism]
- fepC (PA4158): ferric enterobactin transporter FepC [Coenzyme transport and metabolism]
- fepB (PA4159): iron-enterobactin transporter periplasmic binding protein [Inorganic ion transport and metabolism]
- fpvB (PA4168): second ferric pyoverdine receptor FpvB [Inorganic ion transport and metabolism]
- katA (PA4236): catalase [Inorganic ion transport and metabolism]
- sodB (PA4366): superoxide dismutase [Inorganic ion transport and metabolism]
- PA4467: hypothetical protein [Inorganic ion transport and metabolism]
- sodM (PA4468): superoxide dismutase [Inorganic ion transport and metabolism]
- PA4469: hypothetical protein
- fumC1 (PA4470): fumarate hydratase [Energy production and conversion]
- PA4471: hypothetical protein [Function unknown]
- PA4570: hypothetical protein
- ccpR (PA4587): cytochrome C551 peroxidase [Energy production and conversion]
- PA4706: hemin importer ATP-binding subunit [Inorganic ion transport and metabolism]
- PA4707: ABC transporter permease [Inorganic ion transport and metabolism]
- phuT (PA4708): heme-transporter PhuT [Inorganic ion transport and metabolism]
- PA4709: hemin degrading factor [Inorganic ion transport and metabolism]
- phuR (PA4710): heme/hemoglobin uptake outer membrane receptor PhuR [Inorganic ion transport and metabolism]
- PA4880: bacterioferritin [Inorganic ion transport and metabolism]
- PA4894: hypothetical protein [Post-translational modification, protein turnover,and chaperones]
- PA4895: transmembrane sensor [Inorganic ion transport and metabolism]
- PA4896: RNA polymerase sigma factor [Transcription]
- PA4897: hypothetical protein [Inorganic ion transport and metabolism]
- PA5383: hypothetical protein [Function unknown]

iModulon: Iron acquisition iModulon
Function: Iron acquisition
Category: Metal Homeostasis
